GO term: aspartate kinase activity
Species: Candida dubliniensis CD36
Database: Gene Ontology annotations
Description: Catalysis of the reaction: L-aspartate + ATP = 4-phospho-L-aspartate + ADP + H+.
Identifier: GO:0004072
Parent terms: is a phosphotransferase activity, carboxyl group as acceptor; is a amino acid kinase activity
Aspect: molecular function
Evidence codes: IEA electronic annotation

Genes annotated directly (1):
- HOM6 (homoserine dehydrogenase): enables, IEA
